sensory perception of pain
Gallus gallus, Gene Ontology annotations

The series of events required for an organism to receive a painful stimulus, convert it to a molecular signal, and recognize and characterize the signal. A painful stimulus is any physical or chemical event that has the potential to cause tissue damage (actual or perceived) and activates the nociceptive system.

Identifier: GO:0019233
Parent terms: is a sensory perception
Child terms with annotated genes: detection of temperature stimulus involved in sensory perception of pain (6); detection of mechanical stimulus involved in sensory perception of pain (2); detection of chemical stimulus involved in sensory perception of pain (1)
Aspect: biological process
Evidence codes: IBA biological aspect of ancestor; IEA electronic annotation; NAS non-traceable author statement

Genes annotated directly (3):
- CALB1 (calbindin 1): involved in, NAS PMID:15827379
- OPRK1 (opioid receptor kappa 1): involved in, IBA; IEA
- OPRL1 (opioid related nociceptin receptor 1): involved in, IBA; IEA

Genes annotated directly: involved in, IEA (7):
TRPA1, KCND2, PRDM12, GRM1, P2RX7, RETREG1, SLC45A4

Genes annotated directly: involved in, IBA (11):
- LOC395944 (voltage-gated sodium channel SNS)
- PDYN (prodynorphin)
- PENK (proenkephalin)
- PNOC (prepronociceptin)
- SCN11A (sodium voltage-gated channel alpha subunit 11)
- SCN1A (sodium voltage-gated channel alpha subunit 1)
- SCN3A (sodium voltage-gated channel alpha subunit 3)
- SCN4A (sodium voltage-gated channel alpha subunit 4)
- SCN5A (sodium voltage-gated channel alpha subunit 5)
- SCN8A (sodium voltage-gated channel alpha subunit 8)
- SCN9A (sodium voltage-gated channel alpha subunit 9)

Further genes annotated to more specific terms (7):
- TRPV1 (transient receptor potential cation channel subfamily V member 1)
- TMEM120A (transmembrane protein 120A)
- MMP24 (matrix metallopeptidase 24)
- ANO1 (anoctamin 1)
- EPHB1 (EPH receptor B1)
- KCNA1 (potassium voltage-gated channel subfamily A member 1)
- SCRN3 (secernin 3)
